Organism: Homo sapiens
Source: ChEA3 tissue library, adipose
Content: genes co-expressed with the factor in samples of this tissue

Co-expressed genes (300):
GIN1, ZNF138, WDR5B, TADA1, FAABTP, SDAD1, SWT1, PRMT9, TGDS, KRR1, LIN52, NAA30, UBE2W, ZBTB41, VPS50, VEZT, RRP15, ZNF615, GLMN, DYNLT2, ZNF547, MYNN, SLC30A6, CCNC, VPS41,
ZNF625, CUL5, TRMT5, CHUK, ELAC1, ZNF285, ZMYM1, TRMT10A, LMBRD2, CLPX, ARMC1, DCPH1, PRKAA2, APPBP2, TRIM23, BPNT1, AC074141.3, ATAD1, CNOT7, OPRK1, BROX, AQR, ZNF790, GUF1, ZBTB1,
CDKL4, SMARCAD1, AKAP3, ITCH, SIKE1, CASP6, SPRTN, TSNAX, CMTR2, UTP23, PTCD2, TRAPPC11, UPRT, APOOL, ZNF577, FAM114A2, METTL16, RMND1, ELMOD2, FPGT, ARHGAP12, RIT1, SKIC3, DR1, MRPL50,
PPIL4, ZNF84, HBS1L, SLC25A46, CEP20, SMIM18, LRRC40, RHOT1, DSTNP1, GEMIN2, PIGN, CAND1, TMTC3, MIX23, PSMC1P2, FBXO34, ZNF786, AC004076.9, RP11-694O4.1, KIAA1586, EXOC5, NUP133, RANBP6, ODR4, RP11-80H18.3,
NEK11, ZNF181, PTAR1, LIN7A, CYP51A1P2, ATE1, FBXO45, FASTKD2, JRKL, TMEM106B, COMMD2, ARGFXP1, RP11-234A1.1, ATMIN, DHFR2, DBR1, STPG2, USP27X, ZNF260, CCNT1, TOMM70, AP5M1, SOCS4, ZNF606, USO1,
URI1, ZNF770, ZNF680, LRRC19, LARP1B, RPS13P2, ZBTB6, FBXO22, AGPS, ZNF876P, NRBF2P5, NEUROD1, HLTF, TBC1D23, RP11-451G4.2, RP11-567O18.1, RP11-603J24.7, ELP2, MTREX, C2orf69, CRB1, FBXO21, EEF1A1P33, MGA, FTOP1,
TFAM, GPR180, RPL7P10, RPL6P2, DCUN1D4, TAS2R3, AC009948.7, TTC21B, NIPA1, RP11-680E19.1, RNF170, AC005752.10, CEP97, RP3-347M6.2, LCA5L, AC008686.1, IL1RAPL1, RP11-525E9.1, RP11-349G13.3, FBXO28, CEP44, MKI67P1, HTATSF1P1, RP5-928E24.4, RPS4XP13,
MTRF1LP2, IFT88, STK33P1, MOB4, RBMXP4, KRTAP5-4, RP11-375N9.2, LZIC, ZNF271P, RP11-179A10.2, UBE2V1P9, AP000357.4, MIP, THRAP3P1, RP11-109N23.5, CBX1P2, THAP5, OR7E21P, WI2-89927D4.1, ATF2, ABC7-42418200C9.1, PRAMEF17, RP11-159K7.1, OR4F6, HMGN1P30,
OR7E148P, RP11-548H18.2, CCNL2P1, PTGES3P3, EEF1A1P31, DNAJC19P1, ABCD3, SEC63P2, PRIMPOL, CH507-42P11.1, KIF3B, ALKBH8, PHF5AP1, WBP2NL, RP4-673D20.6, DHX29, RP3-455H14.1, Z69890.1, SLC35G3, TBC1D3JP, FKTN, RP11-484L7.1, OR7E55P, BRD7P1, LPAR3,
RP11-356C4.6, POLR2B, IREB2, MDGA2, GLRB, TUBBP2, YBX2P1, TPI1P1, NIFKP4, TTC39B, ARL6, INTS2, TNRC18P3, RPS7P1, AC138517.6, ZNF492, LIG4, SERBP1P5, CPNE3, ARB2A, AASDH, STAG2, ABC13-47656900H15.1, THUMPD1, TATDN2P3,
C10orf67, KB-1980E6.2, DZIP3, RP11-571F15.3, EEF1A1P25, SPTLC1, SLC13A1, RP11-756P10.3, LNPK, EPM2AIP1, PPP4R2, GBA3, NOL4, IBTK, ARL5A, WASHC4, OTUD4P1, ZNF546, EPHX4, CFAP107, DAW1, WDSUB1, RP11-423E7.1, ZFYVE9, PIK3CA,
ASB14, RNASEL, RP11-553P9.1, PPIE, ETFBKMT, ZNF2, MEIOSIN, AC140076.1, ZBTB11, FGF12, RAB30, PDIK1L, KRT18P5, UNC93B3, AOC1, MIB1, ZNF17, SMAD5, RP1-179N16.3, TAGLN2P1, CENPUP2, ABCB7, RPL7P21, ZHX1, TPT1P4

Transcription factor: ZNF658 (zinc finger protein 658)
